# 15302496-Table1

Organism: Homo sapiens
Source: Harmonizome dataset GeneSigDB Published Gene Signatures
Set type: PubMedID
Association: gene-PubMedID associations by PubMedID of publication reporting gene signature
Measurement: association by data aggregation

Genes (27):
ADIRF, AIMP2, AKR1C1, ALDOB, BST2, C4A, CKB, COL12A1, COL4A1, COL6A1, FN1, FXYD2, IGF2, IMPA2, ITGA3, LGALS3BP, LOXL2, MMP2, MT1G, NHERF1, OGDHL, PCOLCE, POSTN, PTPRB, SLC6A8,
SPRY4, TCF4

Study: PMID:15302496
Link: http://genesigdb.org/genesigdb/signaturedetail.jsp?signatureId=15302496-Table1
